Compound: Pyridine derivative 19
Species: Homo sapiens
Database: DGIdb

Targets (4):
- CSF1R (colony stimulating factor 1 receptor): TTD
- KIT (KIT proto-oncogene, receptor tyrosine kinase): TTD
- PDGFRA (platelet derived growth factor receptor alpha): TTD
- RET (ret proto-oncogene): TTD
